GO term: AV node cell action potential
Species: Gallus gallus
Database: Gene Ontology annotations
Description: An action potential that occurs in an atrioventricular node cardiac muscle cell.
Identifier: GO:0086016
Synonyms: atrioventricular node cardiac muscle cell action potential; AV node cardiac muscle cell action potential
Parent terms: is a cardiac muscle cell action potential; part of AV node cell to bundle of His cell signaling
Child terms with annotated genes: membrane depolarization during AV node cell action potential (2)
Aspect: biological process
Evidence codes: IEA electronic annotation

Genes annotated directly (2):
- LOC395944 (voltage-gated sodium channel SNS): involved in, IEA
- SCN4B (sodium voltage-gated channel beta subunit 4): involved in, IEA

Further genes annotated to more specific terms (2):
CACNB2, CACNA1C
